# GRK3 (G protein-coupled receptor kinase 3)

Organism: Homo sapiens
Source: KEA3, STRING.bind library
Content: physical partners from STRING

Interacting proteins (23):
ARR3 GRK5 ADRB2 GRK2 CSNK1E CSNK1A1L CSNK1A1 CALM1 ADRB1 CSNK1D GRK7 CSNK1G2 HSP90AA1 GRK4 CALM3 CSNK1G3 GRK6 ARRB2 SAG ARRB1 SMO CALM2 CSNK1G1
